Gene list: DUSP3
Species: Homo sapiens
Database: Harmonizome dataset DEPOD Substrates of Phosphatases
Description: dual specificity phosphatase 3. The protein encoded by this gene is a member of the dual specificity protein phosphatase subfamily. These phosphatases inactivate their target kinases by dephosphorylating both the phosphoserine/threonine and phosphotyrosine residues. They negatively regulate members of the mitogen-activated protein (MAP) kinase superfamily (MAPK/ERK, SAPK/JNK, p38), which are associated with cellular proliferation and differentiation. Different members of the family of dual specificity phosphatases show distinct substrate specificities for various MAP kinases, different tissue distribution and subcellular localization, and different modes of inducibility of their expression by extracellular stimuli. This gene maps in a region that contains the BRCA1 locus which confers susceptibility to breast and ovarian cancer. Although DUSP3 is expressed in both breast and ovarian tissues, mutation screening in breast cancer pedigrees and in sporadic tumors was negative, leading to the conclusion that this gene is not BRCA1. [provided by RefSeq, Jul 2008] (NCBI Entrez Gene Database, 1845)
Link: http://www.koehn.embl.de/depod/showp.php?gene=DUSP3
Set type: phosphatase
Association: substrate-phosphatase associations from curation of literature and protein informatics databases
Measurement: association by data aggregation

Genes (13):
CSN1S1 CSN2 EGFR ERBB2 FGFR2 INSR MAPK1 MAPK14 MAPK3 MAPK8 MAPK9 PDGFRB STAT5A
